PMC8068315-NIHMS1689264-supplement-3.xlsx-1 HighTra Up-Gene
Homo sapiens, Enrichr library Rummagene signatures

Study: PMC8068315
Set type: gene sets mined from supplementary tables of open-access papers
Resource: https://rummagene.com/

Labelled up (50):
- ACVR1 (activin A receptor type 1)
- BRD4 (bromodomain containing 4)
- BRDT (bromodomain testis associated)
- CAMK2A (calcium/calmodulin dependent protein kinase II alpha)
- CDC42BPG (CDC42 binding protein kinase gamma)
- CDC7 (cell division cycle 7)
- CDKL1 (cyclin dependent kinase like 1)
- COQ8A (coenzyme Q8A)
- CSK (C-terminal Src kinase)
- CTDSP2 (CTD small phosphatase 2)
- DDR2 (discoidin domain receptor tyrosine kinase 2)
- DUSP11 (dual specificity phosphatase 11)
- DUSP15 (dual specificity phosphatase 15)
- DUSP7 (dual specificity phosphatase 7)
- DYRK4 (dual specificity tyrosine phosphorylation regulated kinase 4)
- EPHB6 (EPH receptor B6)
- FAN1 (FANCD2 and FANCI associated nuclease 1)
- INPP4A (inositol polyphosphate-4-phosphatase type I A)
- IRAK3 (interleukin 1 receptor associated kinase 3)
- IRAK4 (interleukin 1 receptor associated kinase 4)
- MAP2K1 (mitogen-activated protein kinase kinase 1)
- MAP3K9 (mitogen-activated protein kinase kinase kinase 9)
- MAST1 (microtubule associated serine/threonine kinase 1)
- MAST2 (microtubule associated serine/threonine kinase 2)
- MKNK2 (MAPK interacting serine/threonine kinase 2)
- MLKL (mixed lineage kinase domain like pseudokinase)
- MUSK (muscle associated receptor tyrosine kinase)
- PBK (PDZ binding kinase)
- PIK3C2A (phosphatidylinositol-4-phosphate 3-kinase catalytic subunit type 2 alpha)
- PIK3C3 (phosphatidylinositol 3-kinase catalytic subunit type 3)
- PLPPR3 (phospholipid phosphatase related 3)
- PPP1R12A (protein phosphatase 1 regulatory subunit 12A)
- PPP1R14A (protein phosphatase 1 regulatory inhibitor subunit 14A)
- PPP1R17 (protein phosphatase 1 regulatory subunit 17)
- PPP2R5C (protein phosphatase 2 regulatory subunit B'gamma)
- PPP3R1 (protein phosphatase 3 regulatory subunit B, alpha)
- PPP6C (protein phosphatase 6 catalytic subunit)
- PPTC7 (protein phosphatase targeting COQ7)
- PRKCE (protein kinase C epsilon)
- PSKH1 (protein serine kinase H1)
- PTK2B (protein tyrosine kinase 2 beta)
- PTPN3 (protein tyrosine phosphatase non-receptor type 3)
- PTPRJ (protein tyrosine phosphatase receptor type J)
- PTPRN (protein tyrosine phosphatase receptor type N)
- RNGTT (RNA guanylyltransferase and 5'-phosphatase)
- SCYL1 (SCY1 like pseudokinase 1)
- SMG1 (SMG1 nonsense mediated mRNA decay associated PI3K related kinase)
- STK40 (serine/threonine kinase 40)
- TSSK3 (testis specific serine kinase 3)
- WNK3 (WNK lysine deficient protein kinase 3)
